GO term: negative regulation of translational initiation
Species: Saccharomyces cerevisiae S288C
Database: Gene Ontology annotations
Description: Any process that stops, prevents, or reduces the frequency, rate or extent of translational initiation.
Identifier: GO:0045947
Synonyms: down regulation of translational initiation; down-regulation of translational initiation; downregulation of translational initiation
Parent terms: is a regulation of translational initiation; is a negative regulation of translation
Regulates: negatively regulates translational initiation
Child terms with annotated genes: negative regulation of translational initiation in response to stress (2)
Aspect: biological process
Evidence codes: IBA biological aspect of ancestor; IDA direct assay; IGI genetic interaction; IMP mutant phenotype; IPI physical interaction

Genes annotated directly (7):
- MPT5 (Mpt5p): involved in, IPI with CAF20 PMID:20705650
- PAT1 (deadenylation-dependent mRNA-decapping factor PAT1): involved in, IDA PMID:20832728; IMP PMID:20832728
- SBP1 (Sbp1p): involved in, IDA (has input PAB1) PMID:28986506; IMP (has input PAB1) PMID:28986506; IDA PMID:39617253; IMP PMID:39617253
- SCD6 (Scd6p): involved in, IDA PMID:20832728; IMP PMID:20832728
- SMY2 (Smy2p): involved in, IBA
- SYH1 (Syh1p): involved in, IBA
- TIF5 (translation initiation factor eIF5): involved in, IGI with GCN2 PMID:20485439; IMP PMID:20485439

Further genes annotated to more specific terms (2):
AAT2, GCN2
